Organism: Caenorhabditis elegans
Source: Gene Ontology annotations
Aspect: molecular function
Evidence codes: IBA biological aspect of ancestor

Genes annotated directly: enables, IBA (4):
- clh-2
- clh-1 (CBS domain-containing protein)
- clh-4
- clh-3

GO term: voltage-gated chloride channel activity
Enables the transmembrane transfer of a chloride ion by a voltage-gated channel. A voltage-gated channel is a channel whose open state is dependent on the voltage across the membrane in which it is embedded.
Identifier: GO:0005247
Synonyms: voltage gated chloride channel activity; voltage-dependent chloride channel activity
Parent terms: is a chloride channel activity; is a voltage-gated monoatomic anion channel activity
